Organism: Caenorhabditis elegans
Source: WormEnrichr library Phenotypes WormBase 2018
Set type: genes associated with a phenotype

Genes (36):
act-5 cls-2 cul-5 cyb-3 dab-1 drh-3 F10C2.10 gld-1 glp-4 hcp-1 hcp-2 ima-3 ints-4 lin-41 mat-3 mei-2 mpk-1 pas-4 pas-5 pbs-2 pkc-1 puf-10 puf-5 puf-6 puf-7
ran-2 rpn-6.1 rpt-1 rpt-3 rpt-4 sos-1 stam-1 such-1 tim-1 Y32G9B.1 Y57E12AL.6

Set: meiotic progression during oogenesis variant WBPhenotype:0000313
